glycerol-3-phosphate dehydrogenase (quinone) activity (GO:0004368)
Rattus norvegicus, miEAA, GO Annotations indirect mature

microRNAs (1):
rno-miR-214-3p
